Disease: Neoplasm Metastasis
Species: Homo sapiens
Database: Comparative Toxicogenomics Database
Identifier: MESH:D009362

Marker or mechanism genes (209):
- ABCB1: PMID 12015757
- ABCC4: PMID 17003774
- ACE: PMID 18059164
- ACKR3 (atypical chemokine receptor 3): PMID 22180778
- ADORA2B: PMID 27590504
- AGTR1: PMID 18059164
- AGTR2: PMID 18059164
- ALDOA: PMID 20562527
- ALK: PMID 22986231, 22999080
- ALOX5: PMID 20061081
- ANXA1: PMID 20308542
- ANXA4: PMID 17085005
- ARHGDIA: PMID 20562527
- ASMTL-AS1: PMID 37300450
- AXL: PMID 26206560
- BSG: PMID 21956400
- CAV1 (caveolin 1): PMID 20562527
- CCL20 (C-C motif chemokine ligand 20): PMID 30603057
- CCN4: PMID 30723155
- CCR5: PMID 35072892
- CD44: PMID 23098472
- CDH1: PMID 17520682, 22580338
- CDH2: PMID 23876460
- CDKL2 (cyclin dependent kinase like 2): PMID 25333262
- CFL1: PMID 20562527
- CIC: PMID 27869830
- CLIC1: PMID 20562527
- CREB1: PMID 29179997
- CSF1R: PMID 1390197
- CSTA: PMID 20461718
- CTNNB1: PMID 29106415
- CTU1: PMID 27811057
- CTU2: PMID 27811057
- CXCL12: PMID 21312072, 23743303
- CXCR4: PMID 21312072, 23743303
- CYP19A1: PMID 28112739
- DAPK1: PMID 17319784
- DEK (DEK proto-oncogene): PMID 27811057
- DHFR: PMID 19159907
- DIO3: PMID 26825960
- DMD: PMID 24793134
- DPYD: PMID 17611699
- E2F8: PMID 27683099
- EEF1B2: PMID 17085005, 20562527
- EEF2 (eukaryotic translation elongation factor 2): PMID 20562527
- EGF (epidermal growth factor): PMID 21942447, 23064031
- EGFR: PMID 17369752, 17575224, 23867902
- EHMT2: PMID 20940408, 25115793
- EIF1AX (eukaryotic translation initiation factor 1A X-linked): PMID 17085005
- EIF4A2: PMID 17085005
- ELP3: PMID 27811057
- EML4: PMID 22986231, 22999080
- ENPP2: PMID 26037280
- EPO: PMID 16699298
- EPOR: PMID 16699298
- ERBB2: PMID 16984552
- ERBB3: PMID 28114269
- ERCC1: PMID 20801905
- ERCC4: PMID 20372803
- ERP29: PMID 17085005
- ESR1: PMID 20104649, 35044086
- ETV4: PMID 27869830
- EZR: PMID 27137931
- FADD: PMID 16450001
- FGF13: PMID 19917848
- FLT1: PMID 21975929
- FTL: PMID 17085005
- GAB2: PMID 21996746
- GDF15: PMID 23996089
- GJB1: PMID 17978847
- GPCPD1: PMID 25482527
- GPX2: PMID 23867582
- HDAC3: PMID 34973135
- HGF: PMID 25971889
- HPSE: PMID 22240343
- HRH2: PMID 6224980
- HSP90AA1: PMID 20562527
- HSPA1A (heat shock protein family A (Hsp70) member 1A): PMID 26984758
- IBSP: PMID 22407340, 24980816
- IGF1: PMID 18398872
- IL18: PMID 12748951
- IL6: PMID 21937440, 26101800
- ITGB1: PMID 23562787
- KRAS: PMID 8635384
- LCN2: PMID 24570342
- LEF1 (lymphoid enhancer binding factor 1): PMID 27811057
- LGALS3: PMID 25882088
- LLGL2: PMID 28114269
- LY96: PMID 22180778
- MACC1: PMID 36008464
- MALAT1: PMID 24244343, 26735578, 30349115
- MAPK1: PMID 22580338
- MAPK3: PMID 22580338
- MED28: PMID 21942447
- MET: PMID 20080979, 21225626
- MIR100 (microRNA 100): PMID 19487542
- MIR106A (microRNA 106a): PMID 19487542
- MIR125A: PMID 19487542
- MIR130A: PMID 19487542
- MIR130B: PMID 19487542
- MIR148B: PMID 19487542
- MIR155: PMID 19487542, 27692344
- MIR181C (microRNA 181c): PMID 19487542
- MIR181D: PMID 19487542
- MIR18B: PMID 19487542
- MIR197: PMID 19487542
- MIR19A: PMID 19487542
- MIR203A: PMID 19487542
- MIR205: PMID 19487542
- MIR20B: PMID 19487542
- MIR21: PMID 26101800
- MIR221: PMID 19487542
- MIR222: PMID 19487542
- MIR224: PMID 19487542
- MIR30A: PMID 19487542
- MIR30E (microRNA 30e): PMID 19487542
- MIR31: PMID 19487542
- MIR342: PMID 19487542
- MIR346 (microRNA 346): PMID 27501413, 27777383
- MIR34B: PMID 19487542
- MIR34C: PMID 19487542
- MIR370: PMID 19487542
- MIR503: PMID 19487542
- MIR532: PMID 19487542
- MIR564: PMID 19487542
- MIR595 (microRNA 595): PMID 19487542
- MIR638 (microRNA 638): PMID 19487542
- MIR96: PMID 19487542
- MIR99A: PMID 19487542
- MIR99B: PMID 19487542
- MLH1: PMID 17717427
- MMP1: PMID 12538496, 19487542, 22580338, 23548910
- MMP10: PMID 22022614
- MMP2: PMID 16475674, 18398872, 21209944, 22321834, 23707804
- MMP24: PMID 27869830
- MMP9: PMID 15659795, 16475674, 18930813, 21209944, 21942447
- MNX1-AS1: PMID 28114269
- MST1: PMID 28114269
- MTHFR: PMID 17704422
- MYC: PMID 22321834
- MYLK (myosin light chain kinase): PMID 12970723, 18710790
- NAGK: PMID 17085005
- NCOA1: PMID 21080969
- NDRG1: PMID 15867226, 22972152
- NECTIN2: PMID 29321541
- NFE2L2: PMID 32682831
- NME1 (NME/NM23 nucleoside diphosphate kinase 1): PMID 15928304
- NSUN6: PMID 28114269
- OGN: PMID 17085005
- OSM: PMID 21937440
- PDE5A: PMID 12972520
- PIK3C2B: PMID 21986133
- PIK3CA (phosphatidylinositol-4,5-bisphosphate 3-kinase catalytic subunit alpha): PMID 29106415
- PLAU: PMID 16475674
- PLAUR (plasminogen activator, urokinase receptor): PMID 15659795
- PML: PMID 29335545
- PMS2: PMID 17717427
- PPARA: PMID 34380243
- PPIA: PMID 21956400
- PRNP: PMID 17387271
- PROX1: PMID 17415710
- PTEN: PMID 10978354
- PTGS2 (prostaglandin-endoperoxide synthase 2): PMID 16489006, 18509974
- PXN: PMID 18492274
- RAC1: PMID 18506888
- RB1: PMID 27137931
- RECK (reversion inducing cysteine rich protein with kazal motifs): PMID 17233834
- RHOC: PMID 18230616
- ROR1: PMID 28114269
- RPS6KA3: PMID 21488662
- S100A4: PMID 21636539, 21685359, 36008464
- SCHLAP1: PMID 24076601
- SERPINA1: PMID 17085005
- SERPINB5: PMID 19514085
- SIRT1: PMID 27793039
- SLC39A4: PMID 20957146
- SLC39A6: PMID 12839489
- SLC7A11: PMID 19015640
- SNAI1: PMID 22580338, 23219715
- SNAI2: PMID 22580338
- SOD2: PMID 12538496, 18930813, 19487542, 22580338
- SOX9: PMID 32682831
- SP1: PMID 12538496, 35072892
- SPP1: PMID 22407340
- SREBF2: PMID 30394316
- SRSF1: PMID 17085005
- STAT1: PMID 29147627
- STAT3: PMID 21937440, 23382965, 26101800
- TBCB: PMID 17085005
- TCL1B: PMID 20228224
- TFPI2: PMID 17372906
- TGFB1: PMID 23146760, 23992306, 26896736, 31381904
- TLR4: PMID 22180778
- TNF: PMID 23431386, 8032535
- TNFAIP8: PMID 21969086
- TP53 (tumor protein p53): PMID 22009531, 23873029, 27137931
- TP63: PMID 15875781
- TPM4 (tropomyosin 4): PMID 17085005
- TWIST1 (twist family bHLH transcription factor 1): PMID 19806464
- TXN: PMID 30396169
- TXNDC5: PMID 17085005
- TYMP: PMID 11103787
- UCHL3: PMID 17085005
- VEGFA: PMID 15659795, 18930813, 20158913
- VIM: PMID 17085005
- VIP: PMID 19189304
- XPC (XPC complex subunit, DNA damage recognition and repair factor): PMID 27777383
- YAP1: PMID 28114269
- YWHAE: PMID 17085005

Therapeutic target genes (20):
- AHR (aryl hydrocarbon receptor): PMID 21948867
- ANGPTL4 (angiopoietin like 4): PMID 17130448
- BRMS1 (BRMS1 transcriptional repressor and anoikis regulator): PMID 27501413
- CAT (catalase): PMID 12538496, 22580338, 23518002
- CD82 (CD82 molecule): PMID 20075392
- CSF3 (colony stimulating factor 3): PMID 7543699, 9018096
- ID1 (inhibitor of DNA binding 1): PMID 24910342
- IL2 (interleukin 2): PMID 17105418
- LECT2 (leukocyte cell derived chemotaxin 2): PMID 30453282
- MALAT1 (metastasis associated lung adenocarcinoma transcript 1): PMID 24244343, 26735578, 30349115
- MAPK9 (mitogen-activated protein kinase 9): PMID 21779479
- MIR2110 (microRNA 2110): PMID 38477013
- MIR519C (microRNA 519c): PMID 20233879
- MIR885 (microRNA 885): PMID 27738331
- MTDH (metadherin): PMID 19111877
- NDRG1 (N-myc downstream regulated 1): PMID 15867226, 22972152
- NPPA (natriuretic peptide A): PMID 18717826
- TGFBR2 (transforming growth factor beta receptor 2): PMID 16489006
- TGIF1 (TGFB induced factor homeobox 1): PMID 29746904
- TNFSF10 (TNF superfamily member 10): PMID 21209944
